Dandy-Walker Syndrome
Homo sapiens, DisGeNET, all sources

UMLS: C0010964
Class: Disease or Syndrome

Score 0.3 or more (4):
FOXC1, NID1, EXOC3L2, DWS

Score 0.1 to 0.3 (112):
ZIC1, ZIC4, ZNF423, BUB1B, DHCR7, USP9X, EBP, MKS1, ATP6V1A, ATP6V1E1, BUB1, CHN1, COL4A1, DAG1, DPH1, EVC, FKTN, GPC4, FGFR1, B4GALT1, GPC3, GLI3, HRAS, ITPR1, KRAS,
MAB21L1, MUSK, MYOD1, NRAS, NUP88, PLG, PMM2, PPP1CB, RAPSN, DPF2, SMARCA4, SMARCB1, SMARCC2, SMARCE1, SOX4, SOX11, SLC35A2, WFS1, RNF113A, ARID1A, OFD1, BUB3, LARGE1, TRIP13, CEP57,
SEMA3E, KIAA0586, WASHC5, RXYLT1, POMT1, MAGED2, B4GAT1, POLR3A, RPGRIP1L, ATP6V0A2, PIGN, C2CD3, PHGDH, NPHP3, B9D1, CCDC22, POMT2, PSAT1, WDPCP, TMEM216, SUFU, DYNC2I1, CEP55, POMGNT1, CHD7,
FLVCR2, KLHL7, SMG9, RPGRIP1, TBC1D24, ARID1B, WDR35, CC2D2A, IFT80, MARK4, PIEZO2, TMEM237, FTO, FKRP, TMEM231, DYNC2H1, CSPP1, TCTN2, CEP290, B9D2, TMEM47, BLTP1, POMK, TMEM107, POMGNT2,
DYNC2I2, TMEM67, WDR81, EVC2, B3GALNT2, CEP120, ASXL1, ARID2, HYLS1, DOK7, KIF7, CRPPA

Score below 0.1, mostly text-mined (21):
- ZIC2 (Zic family zinc finger 2)
- CSF2 (colony stimulating factor 2)
- LAMC2 (laminin subunit gamma 2)
- FLNA (filamin A)
- GJB2 (gap junction protein beta 2)
- IL18 (interleukin 18)
- LAMC1 (laminin subunit gamma 1)
- LBP (lipopolysaccharide binding protein)
- MIF (macrophage migration inhibitory factor)
- COXFA4 (cytochrome c oxidase associated subunit FA4)
- NPHP1 (nephrocystin 1)
- ZNF124 (zinc finger protein 124)
- KMT2D (lysine methyltransferase 2D)
- FGF17 (fibroblast growth factor 17)
- AP1S2 (adaptor related protein complex 1 subunit sigma 2)
- PHF14 (PHD finger protein 14)
- MMRN1 (multimerin 1)
- NXPH1 (neurexophilin 1)
- SIL1 (SIL1 nucleotide exchange factor)
- COG8 (component of oligomeric golgi complex 8)
- ZIC5 (Zic family zinc finger 5)
